tRNA pseudouridine(32) synthase activity
Danio rerio, Gene Ontology annotations

Catalysis of the reaction: uridine(32) in tRNA = pseudouridine(32) in tRNA.

Identifier: GO:0160151
Parent terms: is a tRNA pseudouridine synthase activity
Aspect: molecular function
Evidence codes: IEA electronic annotation

Genes annotated directly (1):
- rpusd2 (RNA pseudouridine synthase domain containing 2): enables, IEA
